Gene set: RIM1
Organism: Saccharomyces cerevisiae
Source: YeastEnrichr library PPI Hubs BioGRID 2018
Set type: interaction partners of the named gene

Genes (83):
- APN1 (DNA-(apurinic or apyrimidinic site) lyase APN1)
- APN2 (DNA-(apurinic or apyrimidinic site) lyase APN2)
- AZF1 (Azf1p)
- BFR1 (Bfr1p)
- BRE5 (Bre5p)
- BUL1 (ubiquitin-ubiquitin ligase BUL1)
- BUR2 (Bur2p)
- CAF40 (CCR4-NOT core subunit CAF40)
- CDC28 (cyclin-dependent serine/threonine-protein kinase CDC28)
- CDC39 (CCR4-NOT core subunit CDC39)
- CLA4 (serine/threonine protein kinase CLA4)
- CMR1 (Cmr1p)
- COX20 (Cox20p)
- DEF1 (DNA damage-responsive RNA polymerase-degradation factor DEF1)
- DHH1 (DExD/H-box ATP-dependent RNA helicase DHH1)
- DNA2 (bifunctional ATP-dependent DNA helicase/ssDNA endodeoxyribonuclease DNA2)
- FMP45 (Fmp45p)
- GIS2 (mRNA-binding translational activator GIS2)
- GPA2 (guanine nucleotide-binding protein subunit alpha)
- HHF1 (histone H4)
- HHF2 (histone H4)
- HHT1 (histone H3)
- HHT2 (histone H3)
- HNM1 (Hnm1p)
- HTA1 (histone H2A)
- HTA2 (histone H2A)
- HTB1 (histone H2B)
- HTB2 (histone H2B)
- IGO1 (phosphatase regulator)
- INA1 (Ina1p)
- LSM4 (U6 snRNA complex subunit LSM4)
- LSP1 (lipid-binding protein LSP1)
- MDM32 (Mdm32p)
- MDM34 (ERMES complex subunit MDM34)
- MGM101 (Mgm101p)
- MHR1 (mitochondrial 54S ribosomal protein mL67 MHR1)
- MIC60 (Mic60p)
- MID2 (Mid2p)
- MMM1 (ERMES complex subunit MMM1)
- MPH1 (3'-5' DNA helicase)
- MRPL35 (mitochondrial 54S ribosomal protein mL38 MRPL35)
- MSH6 (mismatch repair ATPase MSH6)
- MUP1 (Mup1p)
- NAB2 (mRNA-binding protein NAB2)
- NOT3 (CCR4-NOT core subunit NOT3)
- NOT5 (CCR4-NOT core subunit NOT5)
- ORC1 (origin recognition complex subunit 1)
- PDR12 (ATP-binding cassette multidrug transporter PDR12)
- PEX10 (ubiquitin-protein ligase peroxin 10)
- PFK26 (6-phosphofructo-2-kinase)
- PIF1 (DNA helicase PIF1)
- POP2 (CCR4-NOT core DEDD family RNase subunit POP2)
- PUB1 (Pub1p)
- PUF3 (mRNA-binding protein PUF3)
- RAD16 (DNA repair protein RAD16)
- RAD52 (recombinase RAD52)
- RFA1 (replication factor A subunit protein RFA1)
- RIM1 (Rim1p)
- RPC25 (DNA-directed RNA polymerase III subunit RPC25)
- RTC1 (Rtc1p)
- SAM50 (SAM complex subunit SAM50)
- SAW1 (DNA-binding protein SAW1)
- SCD6 (Scd6p)
- SEC24 (COPII subunit SEC24)
- SFK1 (Sfk1p)
- SGV1 (cyclin-dependent serine/threonine protein kinase SGV1)
- SIZ1 (SUMO ligase SIZ1)
- SLF1 (Slf1p)
- SNT1 (Snt1p)
- SPB4 (ATP-dependent RNA helicase SPB4)
- SPC1 (signal peptidase complex subunit SPC1)
- SPT16 (chromatin-remodeling protein SPT16)
- SRO9 (Sro9p)
- SSB2 (Hsp70 family ATPase SSB2)
- SSC1 (Hsp70 family ATPase SSC1)
- TCB3 (Tcb3p)
- TOM1 (E3 ubiquitin-protein ligase TOM1)
- TPO4 (Tpo4p)
- UBP3 (mRNA-binding ubiquitin-specific protease UBP3)
- WHI3 (mRNA-binding protein WHI3)
- YGR130C (uncharacterized protein)
- YLR326W (uncharacterized protein)
- YRF1-6 (Y' element ATP-dependent helicase protein 1 copy 6)
